Organism: Homo sapiens
Source: DisGeNET, all sources
Class: Disease or Syndrome

Score 0.3 or more (2):
PLXND1, REV3L

Score 0.1 to 0.3 (3):
- RAB18 (RAB18, member RAS oncogene family)
- TBC1D20 (TBC1 domain family member 20)
- EBF3 (EBF transcription factor 3)

Score below 0.1, mostly text-mined (23):
HOXA1, HOXB1, SOX14, TUBB3, AR, FOXL2, RUNX1T1, CDR1, CDX2, AKR1C4, F9, FGF8, FGF9, FMR1, G6PD, NEUROG1, RAB7A, MBS2, SEMA3A, BASP1, KIF21A, KIF16B, STAC3

Disease: Mobius Syndrome
UMLS: C0221060
